MYC-19030024-MESC-mouse (part 1 of 2)
Mus musculus (genes given as human orthologs), Harmonizome dataset ChEA Transcription Factor Binding Site Profiles

Study: PMID:19030024
Set type: transcription factor binding site profile
Association: gene-transcription factor binding site profile associations from low-throughput or high-throughput transcription factor functional studies
Measurement: association by data aggregation

Genes (3716):
INTS14, F2RL1, COP1, AEN, SLC16A6, SMARCE1, DDX21, CHST8, FITM2, RAD23A, GDF15, MRPL42, RBM26, PPP1R7, NQO1, H2AC25, GRWD1, MYL6B, RNF10, HNRNPC, CBX1, AJUBA, LY6E, RPL26, SGPP1,
CTNS, CIDEB, PSMA7, DHX37, POLG2, SRSF2, POLR2H, RASGRP2, TBCCD1, TXNDC17, PRPF19, EMC4, ISL2, APBB3, FBXO31, LAP3, CAB39, BARHL2, STT3A, MGRN1, METTL21A, NDUFAF7, EIF2B5, CLK3, TAF5L,
NUP58, TOMM40, GAA, DDX19A, RHBDF2, B3GNT2, ETFB, DAB1, CNOT6, MYEF2, POC5, IFITM3, COL27A1, CBR1, DMTN, KAT7, DET1, CLUH, ERP29, TNRC18, PCID2, LSM2, FAM187B, SNRNP200, KLF5,
MYG1, RPL24, TIMM44, TLNRD1, DERL2, ALPL, DTD1, GLRX5, EFCAB9, FN1, RPS18, PLA2G6, IVNS1ABP, GJB5, SERBP1, KHDC4, STRA13, NHP2, DPY30, HERC2, TCF7L2, HSPB1, RPL34, KCTD20, ACBD6,
KRTCAP2, B4GALT3, MTHFSD, ZBED4, ZNF146, IARS2, CHMP1B, FLRT3, CNN3, MAT2B, DUSP9, EMP3, LUC7L, PSMD3, KANSL3, STRN3, EHMT2, GLOD4, EIF2S3, ZSWIM3, WNT5A, LIAS, NFX1, SIGMAR1, ANAPC10,
TADA2A, SOX18, MAP2K3, MATR3, RANGAP1, FBXW9, PSMC5, ZNF830, PEX12, CDK8, ASXL1, SUPT3H, SLC30A7, CDT1, SLCO5A1, YBX3, MAOA, TLK1, AP4M1, TESK2, CHEK1, EIF4A2, JTB, H4C1, ALAD,
RNH1, MIF4GD, SCUBE3, DHRS13, TRIB2, ZC3HC1, SLC5A5, HMG20A, STX16, SLC71A1, DARS2, NDUFA3, RPL36A, SRRM1, PRSS8, ATPSCKMT, ZNF444, MYBBP1A, MITD1, SLC25A10, SPAG7, TXNDC9, TEX264, DCTN5, ABCF2,
HIRIP3, CLN3, SEPHS1, EEF2, P3H4, IL23A, DNAJA2, SSR1, CALR, CAMK2G, RPL13A, CNPY2, DGKQ, SMARCAD1, PRKCD, SCNM1, IPO7, KPNA3, STK40, ATAD1, PSMB4, SLC25A39, PTP4A1, RCC2, PPIE,
UBE2F, EIF2A, SUPV3L1, DKC1, CDCA5, UBE2V1, TRIM27, ITPR1, KNL1, EIF3B, ZNF106, COX7C, PRPS1, RNFT1, PARP14, UQCRB, BLCAP, ELAVL2, ZDHHC3, TRNT1, NFE2L2, PDCD2L, CMSS1, EIF2B4, THAP2,
CCNF, GSTCD, ZBTB37, RPP40, FOXA1, PSMA3, PHF23, DCLRE1C, RPS25, METTL5, COX17, TSC22D3, CALCA, IGF2BP1, NCOR1, TADA3, CLEC11A, TMEM69, RPAP1, TYW1, BCL7B, BAG6, SUCLG2, MAD2L2, FBXO15,
UCHL5, KMT2B, EED, CWC25, ENO1, AARSD1, SUZ12, PPIL3, RHOBTB2, BANF1, NT5M, SLC39A14, DDAH1, PHC1, ZSWIM1, EPOP, GPBP1, ACYP2, PROSER1, TYW2, HNRNPR, B3GALT4, FBXO42, ATP6V0D1, ATRIP,
CA5A, ATG101, ZNF324, MRPL57, KARS1, RNMT, GFUS, ALG13, ANKRD13A, UNK, MTREX, AKAP1, RPL10, PHF20, TSPAN31, HELLS, WDR18, DHX33, ZNF317, PARP2, DUSP4, MED25, USPL1, SLC35C1, ATL3,
CDK12, ZEB2, METTL9, SHC1, FBXL3, METTL16, RPP38, NRAP, TRIP10, TMEFF1, ZNF7, RNF114, SERP1, CIDEC, C2orf76, TMEM186, TRA2A, GART, H2BP2, CCT4, DDIT3, KLHDC10, RNF40, DPH6, MYO9B,
TOPORS, BOLA2, HIC2, SPNS1, ZNF644, EPRS1, MORF4L1, TOB2, ING4, VMA22, MYDGF, HIF3A, PLEKHF2, MRPL47, IFNAR2, NME1, TRAPPC5, SLC5A3, ARF1, SNRPA1, DDRGK1, PRR11, SLC39A10, TPP2, HEXIM1,
MTPAP, DDX51, CLNS1A, TRAPPC6B, CTDSPL2, ACBD4, ENAH, UTP18, SMC4, NSMCE3, RPL12, ARNT, SUMO2, SRPRB, GSE1, BST2, XKR9, LIN28A, MLH1, GCK, CTPS1, SMPDL3B, USP53, IMPACT, PLOD3,
SH3BP5L, GARS1, PIGL, DGKE, VEGFA, KRCC1, NAMPT, RPS26, MPLKIP, HERPUD1, COG4, ALYREF, LEMD1, NOP56, RPF1, PXT1, NUDT16L1, CHCHD4, THG1L, AQP3, CEP63, TPM3, SMARCD1, CETN3, SNX11,
SHROOM3, RBBP8, ZNF184, ATP5MF, GSK3A, HNRNPH1, MKRN1, XRCC3, RMND5B, IPO4, AKIRIN2, MYO5A, PCBP4, METTL18, DALRD3, MAN1A2, PMF1, POLR2D, RAD51AP1, RPS15A, VGLL2, IPO13, RRP7A, SGF29, RNF25,
HNRNPA1, RPL36AL, SGK1, KIAA0753, BIVM, NCDN, TFAP4, RPP25, FBXL12, MFSD2A, MCRIP2, MED7, L3MBTL2, PLLP, SOS1, TMEM126A, DNTTIP2, PATZ1, RBM3, CDIPT, FIZ1, ZNF451, CRTC1, BMS1, ATP5PO,
RPGRIP1, POLR1D, AP5Z1, MMP28, ZNF655, UBALD2, IQCK, INO80, SOD1, ATP5MK, CCDC126, MYB, GCNT2, LTBP3, GNG5, PAXIP1, SLC61A1, TGDS, TIPIN, LRRC34, FIGNL1, C22orf15, NDUFS8, ENTPD4, YDJC,
JUNB, RSPH1, AGFG1, ATXN2, NUDCD3, SFI1, STAM2, PPA2, AGBL5, MLLT11, KAT14, MRPL20, B3GALT6, SPHK2, BCAP29, SNAPIN, TTK, C19orf44, RPS29, UTF1, RPN1, TPM4, TMEM160, PDK1, UNG,
NGRN, WDCP, INCENP, ISCU, RPL38, MMP23B, DRC9, CDC37L1, COPS2, GID8, NEURL1, COQ5, DHPS, C7orf25, RHD, ENOPH1, CATSPER2, TTLL4, PCED1A, CTBP2, TRIM25, GNAI3, NUCKS1, PDSS1, HDLBP,
NACA, TBX3, ARMC5, RPS23, TPGS1, STAG1, HIBCH, DNAJA1, NUSAP1, CWC27, CENPT, DENND5B, SSU72, MID1IP1, FANCC, PHTF2, GSTT2, SPRY2, FKBP3, CTC1, HSPE1, SLC12A4, TRAPPC13, PLAA, RAD52,
USP15, CEP120, RPS14, LAS1L, MRPS25, ADAM23, BOLA1, AK2, SASS6, USF2, CHLSN, NLN, ODAD3, TMEM42, DYNC1I2, TAGLN2, CARNMT1, SKA1, GLMP, MYBL2, UBE2K, TRIM8, YTHDF1, CDH1, GJB3,
SRPRA, TCAM1P, CREB1, ATP6V1D, CCNA2, RPS10, PTPRK, SLC25A28, SLC4A1AP, SEPHS2, TTF2, AHCTF1, MTRR, CDK5RAP2, SLC7A6, LZTS2, RNASEH2B, KLHL20, VDAC1, TRIR, CCDC116, YARS2, DHX35, TAF1C, LSG1,
ATF5, ALKBH5, PSTK, TMEM253, AGPAT4, TKFC, MANBA, CCDC93, NDUFS1, CA11, SLC6A15, FARSA, TLCD1, MCM8, SMG7, MRPS5, CEP89, UBAP2L, CRLS1, RRP12, UQCC1, PPM1K, POLD1, PHKG2, PTBP2,
UNC50, AKT1S1, CNPPD1, CNOT3, ANAPC13, NT5C, CR1L, MTA1, DCTD, NOC3L, SESN2, PARL, TBL1X, SAP18, UBAP2, AIMP1, YPEL3, ZPBP, NUDC, PCOLCE2, ATXN7L2, B4GALT1, PLCB3, NMNAT3, ITGA6,
NRBF2, SALL1, MAGI1, ANKRD40, ARL5B, PPM1G, ARHGAP39, TIMM17A, WDR83, FGFR1OP2, SIRT7, DYRK2, RAB30, NANS, ARF3, MBNL3, SLC25A13, LSR, PRRC2A, GATB, EEF1A1, UBE3C, GGA2, ATF7IP, ABHD4,
DGAT2, RPS3A, SNAPC5, LDLR, EIF1, MUTYH, SEH1L, SLC35H1, CCDC124, GET1, ADAMTS1, TMEM132E, HAP1, RAB31, RSPRY1, CALM3, ERI1, UNC45B, DR1, GTF2IRD2, KLF2, IDH3A, DHX29, RPLP1, NF2,
BPNT1, CDNF, YAE1, SHMT2, FMC1, PPIL4, PFKFB2, TSSC4, BTBD10, SEC62, RPS4X, THUMPD3, TMEM64, NOL6, TACO1, MRPL24, TSPAN5, HIBADH, THUMPD1, DNAJC11, CKS1B, TERB1, IMPA2, NSUN2, PTGER4,
UTP14A, ETFRF1, C6orf62, SELENOI, GABARAPL1, NUP188, TSLIG3A, ALMS1, STARD7, SLC38A4, NOC4L, ZMYM2, ABI1, PDLIM1, LSM3, NTAQ1, RFX3, INTS13, ATF2, SELENOP, GABARAP, PYCR1, DARS1, ATXN3, SLC75A1,
AGPAT2, MRPL13, DACT2, GLDC, YRDC, CSTF3, RPL28, ACTG1, AFG2A, UBL5, YWHAZ, MRPL33, USP5, TMED1, ILF2, MCTS2, THAP1, FBXL5, COQ2, UAP1L1, EPB41L4A, GGCT, KCMF1, CXXC5, EIF6,
PLSCR3, ADISSP, TRAPPC4, OGFOD2, RFX7, CST3, EXOSC7, BRD2, ZFC3H1, CITED2, SMIM19, EPB41, ZNF436, SNRNP25, SQLE, PRPF8, MINK1, LYRM4, HAUS4, SAR1B, BAZ1B, NUP37, FOXRED2, C2CD2L, THAP12,
ELOB, KDSR, RITA1, ECT2, YPEL4, SLC43A2, METTL23, WDHD1, PNPT1, PSMC2, PANK2, SUMO1, TCEA1, UCK2, PRPF40A, CNNM4, TIGAR, TUBA4A, TCEAL8, PAN2, KPNB1, LIMD1, ELL, LAMTOR2, HAT1,
PSMB10, SLC1A4, MTNR1A, CNBP, NKRF, PNO1, BKGD, PTMA, TCERG1, CDC23, CPNE8, OCIAD1, PIM3, TMEM109, MNT, MYL11, SNX12, FUZ, C6orf89, DUSP18, SUGT1, SSB, RNF113A, ATG13, RPL13,
MED18, TMBIM4, GSR, BUD31, DHCR24, TMEM161B, SUCLG1, ESRRA, TTC34, SOX2, NOL8, CSNK1G2, NR1D1, CLDN11, KDM2B, C8orf33, PPP1R14B, NAA25, SRM, FUS, KLF10, SAE1, CCNE1, SLC19A2, CHCHD10,
PIGM, PITX2, PIM1, H2BC12, PPP1R16B, RAB35, CNPY3, CCDC125, INO80B, U2AF1L4, WBP11, SMYD5, RBBP7, COX5B, CBX5, HES1, TNPO1, DYNLT4, TAF6L, PPID, ACER1, DNAJC25, ELOVL6, RABIF, SIL1,
ATP6V1G2, VDAC2, INIP, UTP4, USE1, TTC4, GDF3, H3C3, HDGF, HPDL, SSBP3, TUBB2B, DTL, RAB2A, POLE, ANP32B, FOXP4, NIPA2, NDUFV1, VAC14, ACLY, SYF2, GIT1, GATA6, LDB1,
PHAF1, RTEL1, ZMYM6, TIMM9, SARS1, PSENEN, DNAJC5, MGAT1, TUBGCP5, GABRA5, DLG1, NUP50, TP53, CCT8, YARS1, ATIC, GOLGA3, SGO1, H3-3A, BBC3, RIC8A, ARRDC5, ZNF428, PMS2, CWC15,
SMYD2, WWP2, SRSF1, KMT5B, XPO4, ESCO2, ZWINT, RCCD1, MRPL10, RNF2, DBT, DCAF13, SLC7A5, ZNF91, NOP14, IDH3B, DDX41, HOXD12, UBE2V2, ALG9, CC2D1B, KIF26B, CCDC134, RTN4, PUS3,
RENBP, WIPI2, MRM1, FOXN2, CLCN3, HTATSF1, HIF1A, FAM53B, TGIF2, MAP1S, RIC8B, ORC5, CFL1, NOMO1, LARP4B, PSMG1, RPS6KA1, ST13, RALGDS, KLF16, CSTF1, RAB5IF, MRPL11, SLC29A2, ZCCHC10,
DDI2, COX18, POFUT4, DZIP3, NR6A1, RNASEH1, MTO1, RPL7L1, DMRT2, MED20, USP14, POLI, UBIAD1, ARAF, H2AC20, HSP90AA1, UNC119B, CCDC177, PTDSS2, KLF9, HUS1, TAS1R1, TMEM9, SRFBP1, AGO3,
SMN1, SLC25A22, PLPBP, TMEM238, ATP5MC3, GLA, CCDC25, B4GALNT4, RPL3, PTGES2, HSPA8, B3GNT7, COPS8, FAU, EIF3K, ZNF341, YBX1, TNFRSF10B, RGS19, IKZF2, HSPBAP1, ZFP91, RAD1, SART3, PTK7,
APOBEC3B, MCM3AP, MAK16, MRPL23, SMAD6, BUB1, RRAGA, ZWILCH, PABPC1, HELZ, GALK1, EIF4G1, RNF13, TRIM32, CHCHD5, OLA1, GNL3L, MRPS18A, TDRD1, FOS, PCNA, MRPL16, LRP8, POU5F1, RCOR2,
CLK2, DDX25, SEC61A1, KPNA2, TXLNA, RTN4RL2, OGFOD1, UCP2, LMAN1, H2BC4, DDX27, CENPO, MRPL22, NEDD8, SURF6, ATP5MC2, PDP1, STT3B, ERH, CDC20, F3, ZNF367, DDX23, PSMD14, MCM5,
RABGAP1, NSUN6, FADS2, NOLC1, AHCY, RPS12, TRMT6, LMNB1, SLC3A2, CFI, MRPL12, NDUFC1, MRPL54, RALA, SMS, H4C8, HNRNPDL, NUDCD1, CCT3, MED4, STAMBPL1, TIMM21, TMPO, EIF2B1, USP28,
BBS5, EIF1AD, ESF1, KDM5C, DDX17, NCOA4, ZNF35, DSTN, NUP160, TIAL1, QDPR, ZDHHC16, FKBP4, HEATR3, METTL17, DROSHA, RRS1, RUMY1, TM7SF3, RCC1, ZFP2, AKAP8, PEAK1, PPP5C, SAFB2,
ETV1, RPLP0, HEPACAM2, TRAPPC11, RPL4, ZDHHC17, RPS6, CTCF, SYNPO2L, GUF1, C11orf58, ZRANB3, REXO2, CHERP, CDC14A, GLUL, TPT1, NLE1, TIMM8A, SOCS2, ZBED5, HGH1, KLF4, CDV3, PPP1R10,
GTF2A1, PGPEP1, CCDC186, COQ3, FASTKD2, PRPF31, BUD23, MARS1, RPL7A, RPL6, NCOA5, EIF3M, CXXC1, SLC12A8, MAGOH, SLX4IP, EZR, RPL18, TXLNG, EIF2S2, PLEC, EPS15L1, HINT1, XPNPEP3, MOB1A,
ENKD1, ABL2, SH3BP4, MSI2, GSG1, DCAF12, ELP6, PARP11, NUB1, RNPS1, FAM185A, VAMP3, CLPP, USP1, PFDN2, PPP6R3, CDCA4, FOXC2, UBE2G1, VKORC1L1, BOP1, RAD23B, SRSF10, KLHDC4, ATF3,
BUB1B, TUFM, MAT2A, EIF4ENIF1, NDUFB5, ADH5, PIK3R2, ZNHIT1, LDHB, CEP57L1, UBE2Q1, EZH2, MDC1, PHB2, ZKSCAN8, YTHDF2, RPP14, TTC23, MRPL15, MAP3K1, SNU13, FAAH, SMNDC1, SLC16A1, BABAM2,
MRPS28, NDC1, TMC8, MRPS27, PCF11, DPPA5, DHRS7B, RNF167, FBXO5, MAX, CHCHD1, VDAC3, MECR, HNRNPH2, NMT2, PGAM5, STK11IP, LSM5, SLC12A9, PHGDH, PRDM16, OSBPL1A, SLC35E2B, CHCHD2, AFMID,
CEP85, GLT1D1, MCPH1, FAM117B, APEX1, POLDIP2, ING3, LACTB2, EIF1AY, ANKRD12, ICAM4, NFATC4, CNOT4, BIRC2, TMEM179B, LZTR1, FOSB, NANP, HM13, BCAS2, SMIM7, MSH4, ZNF239, NOB1, ORC2,
COQ8A, GNL2, GABPA, ZNF48, TRPS1, HNRNPL, TARBP2, TRH, ZDHHC24, ARPC4, NATD1, RUFY1, DNAAF3, MPZL1, POLR3G, TELO2, ICAM5, PTPN12, YJU2, SOCS3, GMFB, UBE2I, AKAP8L, TMED5, POLR3E,
H3C2, TMEM39A, TMEM167B, DAZAP1, PRODH, ELP5, NCLN, SEC13, NME4, UBE2D3, MSH3, ZIC3, PRELID3B, BMP4, GINS4, BIRC3, NAT10, SF3B4, NDUFV3, VARS1, FUBP1, DDX55, NVL, PRPF38B, GTF3C6,
PRDM1, PITPNB, EXTL2, SPAG4, IMMT, CLTC, PRIM2, EIF4E2, ATE1, LYAR, MSANTD3, TANGO6, EIF3A, NDUFAF5, BAX, RAB28, TCEA2, TSLIG1, ACO2, SUV39H1, U2AF1, EVC, GPANK1, PODXL, LRRC28,
TCTN3, ZNF593, VASP, CACYBP, PDE12, HSPBP1, TOP1MT, NIPSNAP2, ASH2L, SLC25A23, NUTF2, TVP23B, WDR46, PRDX1, FOXJ3, HYPK, RC3H1, NBN, NUP54, CSTF2, AIMP2, HBS1L, CBLN1, ZSCAN10, KCNJ3,
RPL7, GTF3C4, C8orf76, LRRC8D, UMPS, ILF3, SSR4, PPP2R2D, AVPI1, PAFAH1B2, BNIP1, IRAG2, CATSPERZ, NABP1, LSM4, BTF3L4, LIN52, METTL3, PELP1, ACAT1, CSNK1A1, PDZD4, ST6GAL1, SGTA, COX10,
ENSA, SLC49A4, RAMAC, RAD9B, NFS1, POLE4, LLPH, CLN8, ANAPC11, IMP4, DYRK1B, FNTB, HSD17B14, SMCR8, LRSAM1, SOCS4, DCAF7, SPCS2, TPPP, HEATR1, SLC7A1, HAS3, RABEP1, PIAS4, FTSJ3,
NCKAP1, TRIM59, COX20, LTV1, RCC1L, COX11, RBM38, PRDX2, RPL11, EP400, CCDC88C, RBM7, CPXM1, AP4S1, VAMP4, CHMP5, TIMM13, AFTPH, RNF145, CNIH4, MANF, CDK2AP1, HAX1, ISY1, IGSF8,
P4HA1, ZBTB7B, FBXO8, SIVA1, COX4I1, TRIM37, NAP1L1, H3C11, SETD5, H2BC21, DUSP12, TCP11L2, JMJD4, SYNGR1, NEK6, TOMM6, NFYB, AFF4, ANKRD33B, FOXH1, UPP1, BRAT1, CLOCK, HDHD2, RAB9A,
H2AC6, TXNL4A, CMPK1, SLC39A1, DPH3, RPL35, ORMDL2, TMEM222, TOMM70, CTNNB1, H2BC15, UTP3, MAFG, TCOF1, PYCR2, POLR2I, APOA2, NIFK, ANKRD10, CPSF4L, UBE2S, MTFP1, PHF5A, DUS3L, DEPTOR,
MDH1B, RNF151, POGZ, ADGRB1, RRP15, ADK, PPP1R21, ALG5, MOG, PRMT7, RIOK2, RABL3, PDCD5, ASS1, KLF15, SSBP1, LONP1, NIPSNAP3A, GIT2, TUBB, SLC39A7, LCK, ZNF207, ASRGL1, STYXL2,
MYO5C, FEV, CHRNB2, TRMT2A, COQ10B, DYNC2I2, SDHD, NRAS, HSD17B7, COX6B1, CYP20A1, FANCL, THBS3, OSGEP, SELENOH, RPRD2, NBR1, DYRK3, COPS7A, FLCN, TUBGCP2, PRELID1, PFN1, POGLUT2, CDC26,
ZNF585A, PSMD7, QRICH1, SEMA6A, DHX40, FBXW2, METTL4, OGDH, SEC11C, EIF5B, ATAD3A, CCAR1, DCUN1D5, SSMEM1, FKBP11, EMC6, SYNJ2, BRSK1, DOT1L, UBE2B, RPTOR, MICAL1, SENP1, THAP11, IGF1R,
TENT4A, RPS15, ZNF286A, YOD1, RPA1, TWNK, C9orf50, SEC61B, GZF1, TDP1, KRABD3, GMNN, BFAR, ACTR6, FANCM, ATRX, MTMR4, RPL5, CFAP68, DCLRE1A, NME2, SLIRP, LMAN2, ARF6, VKORC1,
PPRC1, PRCP, ELAVL3, LAMC1, VPS72, GPBP1L1, RAD54B, EHD1, NCAPH2, RCE1, H2AJ, TIMM23, RAE1, MRE11, H2AC11, SLC20A1, GET4, HIGD2A, EPB41L5, DHDDS, RGS9BP, RPL21, MCM7, LTC4S, C6orf120,
ATP6V1A, RWDD3, PIH1D1, BASP1, TMEM138, SLC41A1, AAK1, PSMB3, TRIM23, TBC1D2, MINDY1, ODAD1, PRKDC, DOHH, IFT38, POMT2, TOPBP1, RNF6, TRIP13, MED31, RIOK1, RHOF, DLL1, EXOSC8, NIP7,
ETV5, PARS2, MRPS9, RFC1, STMN2, RYBP, NOPCHAP1, USP10, MLLT1, DCAF11, NFATC3, ITIH1, ZBTB5, TMEM167A, SLC35D4, PPIP5K2, DDX54, CELSR3, BCL7A, DPH5, RANGRF, CDS2, JAGN1, SLC2A3, EIF5,
ARHGAP35, CCDC38, ACTB, GPX1, RAD51C, FOXRED1, TBC1D7, ACP6, LSM6, PPP1R14A, TBC1D17, FAF1, SRSF11, STMN1, NCBP2, TRMT61A, TFPT, RNF125, VPS26B, BET1L, AKIP1, MEF2D, BABAM1, RACK1, RPS16,
CREG1, IMMP2L, SEC24A, RABGGTA, PLA2G15, COPS7B, CD24, FEM1C, NOP10, TRMT10A, ADHFE1, NTPCR, GOLT1B, TBKBP1, MTNAP1, MRPL9, OTUD6B, KPNA4, RTCB, AGRP, NUP107, PTGES3, AAMP, LPCAT1, GALK2,
KANSL2, ORC3, ANLN, CRADD, KDM8, FXYD6, FZD5, ZC3H8, RPP25L, PSPC1, COPE, POGLUT3, SNRPD2, SFPQ, FEZF2, XPO7, RPL41, C16orf90, TYW3, MTCH2, TFDP1, IGBP1, TOR4A, MTG1, CDIP1,
LTAP1, MICOS13, NASP, DCP1B, HUNK, CPSF1, SCAND1, STAT3, ANO6, FAM120C, SLC10A7, H3C8, DNAJC7, BCAT1, SULF2, SNX5, ZDHHC6, DAG1, ANP32E, MRPL4, MTHFD1L, GLE1, PTBP1, ATF1, PIGY,
MPZL2, TECR, SMTNL2, CYB5B, TLE3, ZCRB1, CCT2, MTDH, AFG3L1P, NUP35, H4C6, CFAP74, DYNC2H1, MAP1B, RASSF3, VPS52, HOOK2, GABPB1, IP6K1, WNK1, SKIC8, SPRYD4, HCFC1, C10orf88, DPH2,
ZFP1, TRUB2, GPALPP1, CDK5R1, TUBA1B, MRPL55, NUCLEOLIN, PRKCSH, UBE2N, CDK5RAP3, SNRPA, TUBB4B, ARK2N, TMCO1, NUP98, ANGPTL6, CEBPZ, ATG16L1, FBXL19, H2AX, BCL6B, KLF11, LMX1A, UFM1, FABP5,
PAICS, TMEM107, BAG2, CUEDC2, DHX30, LDHA, SLC35B4, UBFD1, G3BP2, DCP1A, GAPDH, SLC9A5, LSM7, DSN1, COBL, GLS2, DTYMK, PRMT3, DCUN1D1, N4BP3, TOMM34, TRMT11, PSMA2, CREBZF, ATRNL1
